# positive regulation of mesodermal cell fate specification

Organism: Caenorhabditis elegans
Source: Gene Ontology annotations
Aspect: biological process
Evidence codes: IEA electronic annotation; IGI genetic interaction; IMP mutant phenotype

Any process that activates or increases the frequency, rate or extent of mesoderm cell fate specification.

Genes annotated directly (10):
- ceh-20 (Homeobox protein ceh-20): involved in, IMP PMID:21307099
- fozi-1 (Formin-homology and zinc finger domains protein 1): involved in, IGI with sem-2 PMID:21307099
- hlh-1 (Myoblast determination protein 1 homolog): involved in, IGI with sem-2 PMID:21307099
- let-381 (Forkhead box protein F): involved in, IGI with sem-2 PMID:21307099
- lin-12 (lin-12/Notch intracellular domain): involved in, IGI with sem-2 PMID:21307099
- lin-39 (Homeobox protein lin-39): involved in, IGI with mab-5 PMID:21307099; IEA
- mab-5 (Homeobox protein mab-5): involved in, IGI with lin-39 PMID:21307099; IEA
- sem-2 (Transcription factor sem-2): involved in, IGI with lin-12 PMID:21307099; IGI with hlh-1 PMID:21307099; IGI with fozi-1 PMID:21307099; IGI with let-381 PMID:21307099; 3 more
- sma-9 (Transcription factor sma-9): involved in, IGI with sem-2 PMID:21307099; IMP PMID:25978409
- sys-1 (Beta-catenin homolog sys-1): involved in, IGI with sem-2 PMID:21307099

Identifier: GO:0048337
Synonyms: up regulation of mesodermal cell fate specification; up-regulation of mesodermal cell fate specification; upregulation of mesodermal cell fate specification
Parent terms: is a positive regulation of cell fate specification; is a regulation of mesodermal cell fate specification; is a positive regulation of mesodermal cell differentiation
Regulates: positively regulates mesodermal cell fate specification
